# RNF14

Organism: Homo sapiens
Source: miEAA, miRTarBase mature

microRNAs (31):
hsa-miR-1206, hsa-miR-1253, hsa-miR-129-5p, hsa-miR-1304-3p, hsa-miR-1306-5p, hsa-miR-1915-3p, hsa-miR-2276-3p, hsa-miR-3199, hsa-miR-365a-5p, hsa-miR-365b-5p, hsa-miR-4294, hsa-miR-4438, hsa-miR-4524b-3p, hsa-miR-4715-3p, hsa-miR-4722-3p, hsa-miR-4726-3p, hsa-miR-4763-5p, hsa-miR-484, hsa-miR-580-3p, hsa-miR-6720-3p, hsa-miR-6727-3p, hsa-miR-6764-5p, hsa-miR-6770-5p, hsa-miR-6812-3p, hsa-miR-6840-3p,
hsa-miR-6869-5p, hsa-miR-6872-3p, hsa-miR-6890-3p, hsa-miR-7151-3p, hsa-miR-8052, hsa-miR-8055
